# phox2a

Organism: Homo sapiens
Source: Harmonizome dataset GeneRIF Biological Term Annotations
Set type: biological term
Association: gene-biological term associations from literature-supported statements describing functions of genes
Measurement: association by literature curation

paired-like homeobox 2a. The protein encoded by this gene contains a paired-like homeodomain most similar to that of the Drosophila aristaless gene product. The encoded protein plays a central role in development of the autonomic nervous system. It regulates the expression of tyrosine hydroxylase and dopamine beta-hydroxylase, two catecholaminergic biosynthetic enzymes essential for the differentiation and maintenance of the noradrenergic neurotransmitter phenotype. The encoded protein has also been shown to regulate transcription of the alpha3 nicotinic acetylcholine receptor gene. Mutations in this gene have been associated with autosomal recessive congenital fibrosis of the extraocular muscles. [provided by RefSeq, Jul 2008] (NCBI Entrez Gene Database, 401)

Genes (5):
PHOX2A, KIF21A, RET, PHOX2B, HAND2
